# nuclear type mitochondrial complex I deficiency 10

Organism: Caenorhabditis elegans
Source: Alliance of Genome Resources disease annotations
Evidence codes: IEA electronic annotation

A nuclear type mitochondrial complex I deficiency that has material basis in homozygous or compound heterozygous mutation in the NDUFAF2 gene on chromosome 5q12.1.

Associated genes (1):
- Y116A8C.30 (NADH dehydrogenase): implicated via orthology, IEA based on NDUFAF2 (Hsa)

Identifier: DOID:0112075
Synonyms: MC1DN10; NDUFAF2-RELATED DISORDER
Parent terms: is a autosomal recessive disease; is a nuclear type mitochondrial complex I deficiency
